phosphotransferase activity, alcohol group as acceptor
Macaca mulatta, Gene Ontology annotations

Catalysis of the transfer of a phosphorus-containing group from one compound (donor) to an alcohol group (acceptor).

Identifier: GO:0016773
Parent terms: is a transferase activity, transferring phosphorus-containing groups
Child terms with annotated genes: tRNA 2'-phosphotransferase activity (1); NAD+ kinase activity (2); adenylylsulfate kinase activity (2); choline kinase activity (2); dephospho-CoA kinase activity (2); ATP-dependent diacylglycerol kinase activity (11); dolichol kinase activity (1); ethanolamine kinase activity (4); galactokinase activity (2); glycerol kinase activity (4); glycerone kinase activity (1); hexokinase activity (5); ketohexokinase activity (2); mevalonate kinase activity (1); pantothenate kinase activity (4); protein kinase activity (556); pyruvate kinase activity (5); ribokinase activity (1); D-xylulokinase activity (1); phosphofructokinase activity (7); pyridoxal kinase activity (1); sphingosine kinase activity (2); riboflavin kinase activity (1); glycerate kinase activity (1); N-acylmannosamine kinase activity (2); D-ribulokinase activity (1); nucleoside kinase activity (5); N-acetylgalactosamine kinase activity (1); ADP-specific glucokinase activity (1); L-seryl-tRNA(Sec) kinase activity (1); gluconokinase activity (1); acylglycerol kinase activity (2); alkylglycerol kinase activity (3); glucose-1,6-bisphosphate synthase activity (1); hydroxylysine kinase activity (1); nucleoside phosphotransferase activity (1); fucokinase activity (1); ribosylnicotinamide kinase activity (3); sedoheptulokinase activity (1); triokinase activity (1); polynucleotide 5'-hydroxyl-kinase activity (4); inositol tetrakisphosphate kinase activity (2); inositol trisphosphate kinase activity (5); phosphatidylinositol kinase activity (24); inositol 5-diphosphate pentakisphosphate 5-kinase activity (3); diphosphoinositol tetrakisphosphate kinase activity (3); nicotinate riboside kinase activity (3); seryl-selenocysteinyl-tRNA kinase activity (1); protein-ribulosamine 3-kinase activity (2); inositol pentakisphosphate kinase activity (1)
Aspect: molecular function
Further genes annotated only to more specific terms: 657
Evidence codes: IBA biological aspect of ancestor; IEA electronic annotation

Genes annotated directly (1):
- FAM20B (FAM20B glycosaminoglycan xylosylkinase): enables, IBA; IEA

Genes annotated directly: enables, IEA (11):
- ADPGK (ADP dependent glucokinase)
- FGGY (FGGY carbohydrate kinase domain containing)
- G6PC1 (glucose-6-phosphatase catalytic subunit 1)
- GALK1 (galactokinase 1)
- GALK2 (galactokinase 2)
- GK (glycerol kinase)
- GK2 (glycerol kinase 2)
- GK5 (glycerol kinase 5)
- LOC705001
- MVK (mevalonate kinase)
- PIK3C3 (phosphatidylinositol 3-kinase catalytic subunit type 3)

Shown not to apply (1):
- FAM20A (FAM20A golgi associated secretory pathway pseudokinase): enables, IBA
